GOBP_ANTIMICROBIAL_HUMORAL_IMMUNE_RESPONSE_MEDIATED_BY_ANTIMICROBIAL_PEPTIDE
Mus musculus, MSigDB 2026.2.Mm, GO biological process

antimicrobial humoral immune response mediated by antimicrobial peptide

Exact source: GO:0061844

Members (131):
- H2bc12 (H2B clustered histone 12)
- Ccl28 (C-C motif chemokine ligand 28)
- Ccl8 (C-C motif chemokine ligand 8)
- H2bc14 (H2B clustered histone 14)
- H2bc27 (H2B clustered histone 27)
- Ccl19 (C-C motif chemokine ligand 19)
- Reg1 (regenerating islet-derived 1)
- Ccl21b (C-C motif chemokine ligand 21B (leucine))
- Defa41 (defensin, alpha, 41)
- Defa27 (defensin, alpha, 27)
- Reg3b (regenerating islet-derived 3 beta)
- Evpl (envoplakin)
- Camp (cathelicidin antimicrobial peptide)
- Reg2 (regenerating islet-derived 2)
- Bpifa1 (BPI fold containing family A, member 1)
- Lgals4 (lectin, galactose binding, soluble 4)
- Dmbt1 (deleted in malignant brain tumors 1)
- S100a9 (S100 calcium binding protein A9 (calgranulin B))
- Gm5849 (predicted gene 5849)
- Rnase6 (ribonuclease, RNase A family, 6)
- Ccl24 (C-C motif chemokine ligand 24)
- Pla2g1b (phospholipase A2, group IB, pancreas)
- Cxcl13 (C-X-C motif chemokine ligand 13)
- Rpl39 (ribosomal protein L39)
- Ccl4 (C-C motif chemokine ligand 4)
- Hmgn2 (high mobility group nucleosomal binding domain 2)
- Rpl30 (ribosomal protein L30)
- Pf4 (platelet factor 4)
- H2bc26 (H2B clustered histone 26)
- Ang4 (angiogenin, ribonuclease A family, member 4)
- Rps19 (ribosomal protein S19)
- F2 (coagulation factor II)
- Fam3a (FAM3 metabolism regulating signaling molecule A)
- Lgals3 (lectin, galactose binding, soluble 3)
- Ccl3 (C-C motif chemokine ligand 3)
- H2bc18 (H2B clustered histone 18)
- Ang5 (angiogenin, ribonuclease A family, member 5)
- Ccl7 (C-C motif chemokine ligand 7)
- Defa3 (defensin, alpha, 3)
- Hrg (histidine-rich glycoprotein)
- Hamp2 (hepcidin antimicrobial peptide 2)
- Defa31 (defensin, alpha, 31)
- H2bc3 (H2B clustered histone 3)
- Defa29 (defensin, alpha, 29)
- Kng1 (kininogen 1)
- Nppb (natriuretic peptide type B)
- Ccl12 (C-C motif chemokine ligand 12)
- Kng2 (kininogen 2)
- Cxcl15 (C-X-C motif chemokine ligand 15)
- Ccl6 (C-C motif chemokine ligand 6)
- Defa17 (defensin, alpha, 17)
- Cxcl9 (C-X-C motif chemokine ligand 9)
- Defa23 (defensin, alpha, 23)
- Hamp (hepcidin antimicrobial peptide)
- Mmp7 (matrix metallopeptidase 7)
- H2bc9 (H2B clustered histone 9)
- Galp (galanin-like peptide)
- Ccl17 (C-C motif chemokine ligand 17)
- Reg3g (regenerating islet-derived 3 gamma)
- Ccl27a (C-C motif chemokine ligand 27A)
- Pglyrp4 (peptidoglycan recognition protein 4)
- Fau (FAU ubiquitin like and ribosomal protein S30 fusion)
- Ccl11 (C-C motif chemokine ligand 11)
- Defa30 (defensin, alpha, 30)
- Defa24 (defensin, alpha, 24)
- Defa2 (defensin, alpha, 2)
- Ccl2 (C-C motif chemokine ligand 2)
- Cxcl10 (C-X-C motif chemokine ligand 10)
- Leap2 (liver-expressed antimicrobial peptide 2)
- Ccl5 (C-C motif chemokine ligand 5)
- B2m (beta-2 microglobulin)
- Nod2 (nucleotide-binding oligomerization domain containing 2)
- Bpi (bactericidal permeablility increasing protein)
- Ccl1 (C-C motif chemokine ligand 1)
- Tslp (thymic stromal lymphopoietin)
- H2bc21 (H2B clustered histone 21)
- Klk7 (kallikrein related-peptidase 7 (chymotryptic, stratum corneum))
- Ang (angiogenin, ribonuclease, RNase A family, 5)
- Ccl21a (C-C motif chemokine ligand 21 (serine))
- Reg3a (regenerating islet-derived 3 alpha)
- Romo1 (reactive oxygen species modulator 1)
- Cx3cl1 (C-X3-C motif chemokine ligand 1)
- Ccl22 (C-C motif chemokine ligand 22)
- Ccl9 (C-C motif chemokine ligand 9)
- Tac1 (tachykinin 1)
- Pgc (progastricsin (pepsinogen C))
- Fam3d (FAM3 metabolism regulating signaling molecule D)
- Ang2 (angiogenin, ribonuclease A family, member 2)
- Ppl (periplakin)
- App (amyloid beta precursor protein)
- Xcl1 (chemokine (C motif) ligand 1)
- Gapdhrt (glyceraldehyde-3-phosphate dehydrogenase, retrotransposed)
- Gapdhrt2 (glyceraldehyde-3-phosphate dehydrogenase, retrotransposed 2)
- Defa20 (defensin, alpha, 20)
- Adm (adrenomedullin)
- Vip (vasoactive intestinal polypeptide)
- Elane (elastase, neutrophil expressed)
- Defa35 (defensin, alpha, 35)
- Ppbp (pro-platelet basic protein)
- Npy (neuropeptide Y)
- Defb1 (defensin beta 1)
- Klk5 (kallikrein related-peptidase 5)
- Pglyrp3 (peptidoglycan recognition protein 3)
- Cxcl12 (C-X-C motif chemokine ligand 12)
- Krt6a (keratin 6A)
- Defa26 (defensin, alpha, 26)
- Ltf (lactotransferrin)
- Bpifa5 (BPI fold containing family A, member 5)
- Gapdh (glyceraldehyde-3-phosphate dehydrogenase)
- Ivl (involucrin)
- Defa34 (defensin, alpha, 34)
- Il17a (interleukin 17A)
- Cxcl14 (C-X-C motif chemokine ligand 14)
- Nts (neurotensin)
- Defa28 (defensin, alpha, 28)
- Cxcl5 (C-X-C motif chemokine ligand 5)
- Defa5 (defensin, alpha, 5)
- Il17f (interleukin 17F)
- Ccl25 (C-C motif chemokine ligand 25)
- Defa40 (defensin, alpha, 40)
- H2bc22 (H2B clustered histone 22)
- Defb21 (defensin beta 21)
- Defa25 (defensin, alpha, 25)
- Defa21 (defensin, alpha, 21)
- Ccl26 (C-C motif chemokine ligand 26)
- Pomc (pro-opiomelanocortin-alpha)
- Ccl20 (C-C motif chemokine ligand 20)
- Pglyrp1 (peptidoglycan recognition protein 1)
- Ang6 (angiogenin, ribonuclease A family, member 6)
- Defa22 (defensin, alpha, 22)
- Defb22 (defensin beta 22)
